Set: trail death-inducing signaling complex
Species: Homo sapiens
Database: Harmonizome dataset COMPARTMENTS Text-mining Protein Localization Evidence Scores
Description: A protein complex formed upon binding of TRAIL to its ligand. The complex includes FADD/Mort1 and procaspase-8 addition to the ligand-bound receptor. (Gene Ontology, GO_0031266)
Set type: cellular component
Association: protein-cellular component associations from automated text-mining of biomedical literature
Measurement: association by text-mining

Genes (22):
TNFSF10, FADD, CASP8, CASP10, CFLAR, TNFRSF10B, MADD, RIPK1, DEDD, DIABLO, TNFRSF10A, MTDH, AATF, TNFRSF1A, NGDN, XIAP, TRADD, HTRA2, CASP2, BAX, CASP3, TNF
